Organism: Homo sapiens
Source: Enrichr library Rummagene signatures
Set type: gene sets mined from supplementary tables of open-access papers
Resource: https://rummagene.com/

Labelled up (293):
ABAT, ABCD1, ABRAXAS2, ABTB2, ACADL, ACSS2, ADCK5, AGPAT3, AKTIP, ALDH3A2, ALS2, ANTXR2, ANXA4, AP2A1, AP2B1, AP4E1, APLP2, ARHGAP1, ARHGDIB, ARL2, ARPC2, ARRB1, ASCC2, ASCC3, ASH2L,
ASL, ATE1, ATG16L1, ATP2C1, ATP6V1A, ATP6V1D, BAX, BCAR1, BCLAF1, BDH2, BRIX1, C1QC, C2, CASP1, CBR3, CCDC22, CCDC50, CD151, CD47, CD63, CDC23, CEP170, CFAP20, CFL2, CHUK,
CKAP5, CLTB, CLTC, CNDP2, COG6, COG7, COMMD2, COMMD9, COMT, COPA, COPB1, COPS7B, CORO1A, CPSF2, CPVL, CSPG4, CTNNA1, CTSA, CTSH, DAB2, DBI, DCUN1D1, DNAJB4, DOCK1, DOCK6,
DSTN, DYNC1H1, DYNC1LI2, EDC4, EEF1G, EGFR, EIF2B3, EIF4G1, ELMO2, EMC2, EPS15L1, ESYT1, EZR, FABP3, FAF1, FAM120C, FAM185A, FERMT3, FLNB, FMNL3, FNBP1, FUCA1, GABARAPL2, GALE, GANAB,
GLOD4, GOSR2, GRK5, GSTM3, GUK1, HDLBP, HIP1, HNMT, HNRNPC, HNRNPCL1, HNRNPCL2, HNRNPCL4, HOMER1, HSPA4, HSPB3, HSPBP1, HSPH1, HYOU1, IMPDH2, IPO7, IPO8, IQGAP2, ITGAM, ITGB2, JAK1,
LARP7, LCP1, LETMD1, LPIN1, LRRC59, LRRFIP2, MAN1A1, MAP4K4, MAPK14, ME1, MFGE8, MICAL1, MIGA2, MOCS2, MON2, MPC2, MPP1, MRPL21, MRPL41, MSN, MTA1, MTFMT, MUL1, MYH1, MYH13,
MYH7B, NAA10, NAA50, NDUFB1, NDUFB2, NEDD4, NES, NGRN, NISCH, NIT2, NMD3, NOC3L, NR3C1, NRBP1, NXN, OAT, P3H1, P4HA1, PABPC4, PAXX, PFKP, PHKG2, PI4K2A, PIGT, PIK3CA,
PLS3, POSTN, PPME1, PPP1R7, PPP2R5A, PRDX4, PREP, PRKAG2, PRKAR2B, PRKG2, PRMT1, PRPSAP1, PSMA3, PSMA4, PSMA7, PSMB3, PSMB4, PSMD13, PTX3, PXN, RAB11B, RAB18, RAB2A, RAB5C, RABL3,
RACK1, RAF1, RALY, RARRES2, RDX, RHEB, RHOT2, RIGI, RNF114, RPL22, RPL3, RPL34, RPL38, RPL6, RPL9, RPS2, RPS20, RPS24, RPS25, RPS4X, RPS6, RPS8, RPS9, RRBP1, RTRAF,
RUSF1, SAR1A, SCAF11, SDF2L1, SEC23IP, SELENOP, SERPINA7, SERPINB1, SERPINB9, SERPINH1, SETD3, SF3B1, SKIC8, SLC25A19, SLC33A1, SMARCA5, SND1, SNW1, SORBS2, SPARC, SPART, SPCS3, SPTAN1, SRM, SRP9,
SSH3, STAMBP, STEAP2, STING1, STX18, SURF1, SYNE2, SYNE3, TANC1, TBC1D23, TBCA, TFRC, TMEM160, TMSB4X, TNC, TNPO1, TPBG, TPM4, TRAPPC11, TRNT1, TRRAP, TUBA1A, TUBA4A, TXNDC5, UAP1L1,
UBE2H, UBFD1, UBR4, UFL1, USP15, USP5, USP7, VPS18, VPS26A, VWF, WDR1, YAP1, YTHDF2, YTHDF3, YWHAH, YWHAQ, YY1, ZNF512

Set: PMC5684139-41467 2017 1747 MOESM11 ESM.xlsx-AFib Volcanoplot UP-Gene Names
Study: PMC5684139
